GO term: 'de novo' cotranslational protein folding
Species: Dictyostelium discoideum
Database: Gene Ontology annotations
Description: The process of assisting in the correct noncovalent assembly of the ribosome-bound nascent chains of a multidomain protein whilst other parts of the protein are still being translated.
Identifier: GO:0051083
Synonyms: 'de novo' co-translational protein folding; multidomain protein assembly; nascent polypeptide association
Parent terms: is a 'de novo' protein folding
Aspect: biological process
Evidence codes: IBA biological aspect of ancestor; IEA electronic annotation

Genes annotated directly (2):
- DDB_G0288215 (hypothetical protein): involved in, IBA
- DDB_G0278179 (DNAJ heat shock N-terminal domain-containing protein): involved in, IEA; IBA
